Organism: Mus musculus
Source: Alliance of Genome Resources curated wild-type expression
Aspect: anatomical structure

Genes expressed here (15):
- Dmrta2 (doublesex and mab-3 related transcription factor like family A2): (TS22, immunohistochemistry) PMID:41630050
- Nhlh1 (nescient helix loop helix 1): (TS23, RNA in situ) PMID:14578122
- Nhlh2 (nescient helix loop helix 2): (TS23, RNA in situ) PMID:14578122
- Omp (olfactory marker protein): (TS22, immunohistochemistry) PMID:41630050
- Plxna1 (plexin A1): (TS24, RNA in situ) PMID:11241833; (TS27, RNA in situ) PMID:11241833
- Plxna3 (plexin A3): (TS27, RNA in situ) PMID:11241833
- Slc24a1 (solute carrier family 24 (sodium/potassium/calcium exchanger), member 1): (TS28, RNA in situ) PMID:17311327
- Slc24a2 (solute carrier family 24 (sodium/potassium/calcium exchanger), member 2): (TS28, RNA in situ) PMID:17311327
- Slc24a3 (solute carrier family 24 (sodium/potassium/calcium exchanger), member 3): (TS28, RNA in situ) PMID:17311327
- Slc8a1 (solute carrier family 8 (sodium/calcium exchanger), member 1): (TS28, RNA in situ) PMID:17311327
- Slc8a2 (solute carrier family 8 (sodium/calcium exchanger), member 2): (TS28, RNA in situ) PMID:17311327
- Slc8a3 (solute carrier family 8 (sodium/calcium exchanger), member 3): (TS28, RNA in situ) PMID:17311327
- Stmn1 (stathmin 1): (TS25, immunohistochemistry) PMID:11226711; (TS22, immunohistochemistry) PMID:11226711
- Stmn2 (stathmin-like 2): (TS25, immunohistochemistry) PMID:11226711; (TS22, immunohistochemistry) PMID:11226711
- Tubb3 (tubulin, beta 3 class III): (TS22, immunohistochemistry) PMID:41630050

Structure: vomeronasal organ non-sensory epithelium
Identifier: EMAPA:36663
Parent terms: is a vomeronasal organ epithelium
